Kinase: p70S6K/RPS6KB1
Species: Homo sapiens
Database: PTMsigDB
Category: kinase substrate sites curated by PhosphoSitePlus

Substrates and sites (34):
- BACH2 (BACH transcriptional regulator 2): S521
- CAD (carbamoyl-phosphate synthetase 2, aspartate transcarbamylase, and dihydroorotase): S1859
- CCT2 (chaperonin containing TCP1 subunit 2): S260
- DEPTOR (DEP domain containing MTOR interacting protein): S287; S286; S291
- EEF2K (eukaryotic elongation factor 2 kinase): S366
- EGLN1 (egl-9 family hypoxia inducible factor 1): S125
- EIF4B (eukaryotic translation initiation factor 4B): S422
- EPRS1 (glutamyl-prolyl-tRNA synthetase 1): S999
- ESR1 (estrogen receptor 1): S167
- FMR1 (fragile X messenger ribonucleoprotein 1): S500
- GLI1 (GLI family zinc finger 1): S84
- GSK3B (glycogen synthase kinase 3 beta): S9
- H2BC3 (H2B clustered histone 3): S36
- IRS1 (insulin receptor substrate 1): S636; S307; S527; S270; S1101
- KHSRP (KH-type splicing regulatory protein): S395
- LTC4S (leukotriene C4 synthase): S36
- MAPT (microtubule associated protein tau): S262; S214; T212
- MRE11 (MRE11 double strand break repair nuclease): T597
- MTOR (mechanistic target of rapamycin kinase): S2448; T2446
- MXD1 (MAX dimerization protein 1): S145
- NCBP1 (nuclear cap binding protein subunit 1): S7; S22; T21
- NDRG2 (NDRG family member 2): S350; S332
- PDCD4 (programmed cell death 4): S67; S457
- PIP5K1C (phosphatidylinositol-4-phosphate 5-kinase type 1 gamma): T553; S555
- POLDIP3 (DNA polymerase delta interacting protein 3): S385; S383
- Q16637: S49
- RICTOR (RPTOR independent companion of MTOR complex 2): T1135
- RPS6 (ribosomal protein S6): S240; S244; S236; S235
- RPS6KB1 (ribosomal protein S6 kinase B1): T412
- SRPK2 (SRSF protein kinase 2): S494
- TARBP2 (TARBP2 subunit of RISC loading complex): S283
- TP63 (tumor protein p63): S560
- TRIB2 (tribbles pseudokinase 2): S83
- URI1 (URI1 prefoldin like chaperone): S372
